Gene set: tethered cord
Species: Homo sapiens
Database: Harmonizome dataset HPO Gene-Disease Associations
Description: During normal embryological development, the spinal cord first occupies the entire length of the vertebral column but goes on to assume a position at the level of L1 due to differential growth of the conus medullaris and the vertebral column. The filum terminale is a slender, threadlike structure that remains after the normal regression of the distal embryonic spinal cord and attaches the spinal cord to the coccyx. A tethered cord results if there is a thickened rope-like filum terminale which anchors the cord at the level of L2 or below, potentially causing neurologic signs owing to abnormal tension on the spinal cord. (Human Phenotype Ontology, HP_0002144)
Link: http://compbio.charite.de/hpoweb/showterm?id=HP:0002144
Set type: phenotype
Association: gene-phenotype associations by mapping disease genes to disease phenotypes
Measurement: association by data aggregation

Genes (4):
- CREBBP (CREB binding lysine acetyltransferase)
- HOXD13 (homeobox D13)
- MNX1 (motor neuron and pancreas homeobox 1)
- PIK3CA (phosphatidylinositol-4,5-bisphosphate 3-kinase catalytic subunit alpha)
